Organism: Homo sapiens
Source: DGIdb

Targets (8):
- ALOX12 (arachidonate 12-lipoxygenase, 12S type): DTC
- BAZ2B (bromodomain adjacent to zinc finger domain 2B): DTC
- GLP1R (glucagon like peptide 1 receptor): DTC
- GMNN (geminin DNA replication inhibitor): DTC
- KDM4E (lysine demethylase 4E): DTC
- NFE2L2 (NFE2 like bZIP transcription factor 2): DTC
- SMAD3 (SMAD family member 3): DTC
- SNCA (synuclein alpha): DTC

Compound: TCMDC-123650
